Organism: Homo sapiens
Source: miEAA, miRPathDB GO Molecular function mature

microRNAs (65):
hsa-let-7b-5p hsa-miR-1-3p hsa-miR-1229-3p hsa-miR-1245b-5p hsa-miR-1252-3p hsa-miR-1296-5p hsa-miR-1301-3p hsa-miR-133a-3p hsa-miR-133b hsa-miR-1343-5p hsa-miR-140-5p hsa-miR-145-5p hsa-miR-152-3p hsa-miR-155-5p hsa-miR-16-5p hsa-miR-17-3p hsa-miR-184 hsa-miR-186-5p hsa-miR-193b-3p hsa-miR-19a-3p hsa-miR-19b-3p hsa-miR-200b-3p hsa-miR-200c-3p hsa-miR-203a-3p hsa-miR-214-3p
hsa-miR-218-5p hsa-miR-22-3p hsa-miR-221-3p hsa-miR-222-3p hsa-miR-23a-3p hsa-miR-30a-5p hsa-miR-30c-5p hsa-miR-3142 hsa-miR-3144-5p hsa-miR-3191-3p hsa-miR-324-3p hsa-miR-328-3p hsa-miR-331-3p hsa-miR-34a-5p hsa-miR-3691-3p hsa-miR-3691-5p hsa-miR-423-5p hsa-miR-451b hsa-miR-4520-3p hsa-miR-4536-3p hsa-miR-4652-5p hsa-miR-4706 hsa-miR-4723-5p hsa-miR-4749-5p hsa-miR-484
hsa-miR-491-5p hsa-miR-503-5p hsa-miR-505-3p hsa-miR-5190 hsa-miR-615-3p hsa-miR-625-5p hsa-miR-6731-5p hsa-miR-6870-5p hsa-miR-7111-5p hsa-miR-744-5p hsa-miR-8085 hsa-miR-875-3p hsa-miR-877-3p hsa-miR-92a-3p hsa-miR-939-5p

microRNA set: cell adhesion molecule binding
